Organism: Homo sapiens
Source: Enrichr library PFOCR Pathways 2023
Set type: genes read from a pathway figure of a published paper
Resource: https://pfocr.wikipathways.org/

Genes (31):
- EREG (epiregulin)
- PIGM (phosphatidylinositol glycan anchor biosynthesis class M)
- CLGN (calmegin)
- PTGIR (prostaglandin I2 receptor)
- LTB (lymphotoxin beta)
- MOCS2 (molybdenum cofactor synthesis 2)
- SPARC (secreted protein acidic and cysteine rich)
- SELE (selectin E)
- LDHA (lactate dehydrogenase A)
- ALG10 (ALG10 alpha-1,2-glucosyltransferase)
- TAF13 (TATA-box binding protein associated factor 13)
- CENPK (centromere protein K)
- APOC3 (apolipoprotein C3)
- PYGM (glycogen phosphorylase, muscle associated)
- HBEGF (heparin binding EGF like growth factor)
- CHST4 (carbohydrate sulfotransferase 4)
- HPGD (15-hydroxyprostaglandin dehydrogenase)
- ANPEP (alanyl aminopeptidase, membrane)
- UGT2B34
- CUBN (cubilin)
- SCOC (short coiled-coil protein)
- FOS (Fos proto-oncogene, AP-1 transcription factor subunit)
- NAGS (N-acetylglutamate synthase)
- PIGK (phosphatidylinositol glycan anchor biosynthesis class K)
- UGT2B10 (UDP glucuronosyltransferase family 2 member B10)
- TNNT2 (troponin T2, cardiac type)
- CDYL2 (chromodomain Y like 2)
- SLC10A2 (solute carrier family 10 member 2)
- ACADM (acyl-CoA dehydrogenase medium chain)
- ALG10B (ALG10 alpha-1,2-glucosyltransferase B)
- AGL (amylo-alpha-1,6-glucosidase and 4-alpha-glucanotransferase)

Set: PMC6795908 F5
Study: PMC6795908
